Organism: Homo sapiens
Source: miEAA, NPInter precursor

microRNAs (1):
- hsa-mir-6838

microRNA set: RP11-388M20.6
